Organism: Gallus gallus
Source: Gene Ontology annotations
Aspect: biological process
Evidence codes: IBA biological aspect of ancestor; IEA electronic annotation

Genes annotated directly (2):
- A0A8V0ZUU8: involved in, IBA
- NRG1 (neuregulin 1): involved in, IBA; IEA

Genes annotated directly: involved in, IEA (6):
MAP2K1 MAPK3 MYOC ERBB3 RAF1 ERBB2

GO term: ERBB2-ERBB3 signaling pathway
The series of molecular signals initiated by binding of a ligand to a ERBB3 receptor on the surface of a cell, followed by transmission of the signal by a heterodimeric complex of ERBB2 and ERBB3. ERBB2, which does not bind any known ligand, is activated through formation of a heterodimer with another ligand-activated ERBB family member such as ERBB3. ERBB3 also has impaired kinase activity and relies on ERBB2 for activation and signal transmission.
Identifier: GO:0038133
Synonyms: ERBB2-ERBB3 signalling pathway; HER2-HER3 signaling pathway
Parent terms: is a ERBB2 signaling pathway; is a ERBB3 signaling pathway
